# ZEB1 (zinc finger E-box binding homeobox 1)

Organism: Homo sapiens
Source: ChEA3 tissue library, ovary
Content: genes co-expressed with the factor in samples of this tissue

Co-expressed genes (300):
RP11-241F15.1, CEP170, TRAJ22, RP11-578C11.2, KRTAP15-1, RP11-170L3.6, BSPH1, CYP2A13, BRCA2, CENPE, ZNF519P3, OR6C65, CCDC18, LIM2, RNF17, TRDJ2, TRAJ56, OR4A13P, MTCYBP3, OR51J1, OR7A10, OR7E160P, OR8H2, ZNF859P, OR8G2P,
CFTRP3, OR10G9, GU182355.5, CT476828.11, CT476828.22, OR5H6, TRGJP1, VWA8P1, RP11-955H22.2, OR8K5, RP11-454P7.1, TRAV12-1, MAPK6P3, GS1-388B5.3, AC005488.11, KIR2DL3, TRBV25OR9-2, DEFB127, SIGLEC28P, AC009237.10, CA5AP1, UACA, POM121L2, OR10G2, CH17-132F21.4,
RESP18, OR8K3, OR1D4, CPAP, TRAV8-7, OR1F2P, CELA1, SPINT5P, EDDM3B, OR4C4P, OR10D4P, OR7E37P, C5orf52, OR6X1, RP11-585F1.6, OR6M2P, AC108938.3, IGHV3OR16-11, CEP170P1, OR4P1P, CNTRL, LINC00328-2P, RP11-812E19.5, C5orf47, ITGB1BP2,
AC018892.8, TRAV11, KIF20B, OR4F6, BMS1P12, KRTAP29-1, SNURFL, OR2L3, DEFB117, OR1F1, DST, OR6P1, TRAV35, OR10G1P, SACS, TRAJ6, GPR33, SULT6B1, OR4C12, OR7E129P, AC009237.13, OR8U3, KIR2DL2, OR4C48P, OCM,
GOLGA8UP, RB1, TRDJ3, NPIPB1P, CHEK2P4, OR2J1, IFNA17, OR6B1, SLC10A5, RGPD6, OR6C68, OR2J2, HNRNPA3P5, KRTAP6-2, MTND5P8, IQCJ, OR2AJ1, AC016577.1, TAS1R2, OR7E121P, KRT39, CENPF, OR10G3, TPP2, TRAV41,
UMOD, GJA10, TRIM49B, WASHC2A, CFTRP1, CDX4, DEFB107A, KIR2DP1, NUTM1, GOLGA4, INTS4P1, OR1D5, MPL, OR6C5P, FKBP6, IGHV3-36, DEFB108E, IL17F, SLC5A4, GJE1, CEP290, GPR119, KPLCE, SMR3B, ANKRD20A2P,
DYTN, TBC1D21, AC009237.4, RANBP2, OR8G3, TRPC6P1, DEFB122, KRTAP27-1, VN1R4, RP11-439M15.1, DEFB110, PSKH2, NIN, FRG2EP, RP11-468N14.09, OR2AG1, NF1P9, OR7E1P, CFTRP2, RP11-56P9.4, RPL23AP53, ZNG1E, XXBAC-BPG299F13.16, IGHV1OR16-3, OR51A2,
KRTAP19-4, PRAMEF17, KIR2DL5B, OR5AR1, OR2L6P, OR7E145P, TRAJ12, ANKRD18B, OR56B4, ANKRD36, KRTAP19-3, RAD50, OR51F1, PDS5B, RP11-213G2.3, GLYATL1P4, SPATA19, GRXCR2, HSPD1P3, AP000648.3, OR6Y1, ZNF804A, RP11-166N6.1, MMP26, DEFT1P2,
OR13G1, OR52M1, RP4-613B23.5, OR4K2, MTBP, C7orf33, OR5D18, RP11-707M1.9, NUTM2HP, CLEC9A, TRAJ7, OR10D1P, BMS1P9, RP11-508N22.11, SSX14P, LCE6A, DRD3, CTB-56J15.1, RP11-107C16.2, OR4D1, TMEM202, NXF4, ANKRD18A, PKD2L1, KIR2DS3,
OR1I1, SATB2, ODF4, HNRNPA3P13, OR6C74, TRGJP, MYH13, VN1R10P, OR51A4, RP11-632K20.2, OCM2, OR10J2P, AC068538.2, RP11-79C23.1, VN1R6P, PSG7, CEP152, LINC03052, LRRC53, OR1M1, NF1P7, ZNF479, PGLYRP3, BP-21264C1.1, OR14I1,
RP11-290L1.7, OR1L8, SPO11, AC008834.2, GPX5, RP11-751L19.1, ODAD2, DEFB116, ZNF280C, BTG4, GOLGA6B, ST13P12, TRAJ50, C1orf105, TECTB, LRRCC1, OR2L5, TRAV9-1, CHEK2P2, RP11-163O19.16, TRIM43B, WFDC13, OR1A1, TAAR1, EFCAB5,
PRAMEF20, FAM74A3, OR5BS1, CKAP2, ZNF734P, OR2J3, OR1C1, EIF5A2, ASB15, CEP57L1P1, SMG1P6, CSN1S2AP, HNRNPCL3, RP11-578F21.6, OR5H7P, CHD1, CEP63, ITGB1P1, OR6N2, OR4K15, RP11-460N11.2, KIR3DL3, RP11-483E23.9, KIF2A, GOLGA6C
